Compound: 148672-13-3
Species: Homo sapiens
Database: DSigDB
Evidence: PubChem bioassay activity

Targets (23):
- HTR1A (5-hydroxytryptamine receptor 1A)
- HTR6 (5-hydroxytryptamine receptor 6)
- ATXN2 (ataxin 2): Potency 22.3872 uM
- TDP1 (tyrosyl-DNA phosphodiesterase 1): Potency 2.2387 uM; Potency 2.8184 uM; Potency 5.3091 uM; Potency 5.9569 uM
- ATAD5 (ATPase family AAA domain containing 5): Potency 20.5878 uM
- HTR1E (5-hydroxytryptamine receptor 1E)
- PRKN (parkin RBR E3 ubiquitin protein ligase): Potency 20.5962 uM
- HTR2A (5-hydroxytryptamine receptor 2A)
- HTR2B (5-hydroxytryptamine receptor 2B)
- CBX1 (chromobox 1): Potency 31.6228 uM
- CYP2C9 (cytochrome P450 family 2 subfamily C member 9): Potency 7.9433 uM
- MAPK1 (mitogen-activated protein kinase 1): Potency 12.5893 uM
- SMAD3 (SMAD family member 3): Potency 17.7828 uM
- TP53 (tumor protein p53): Potency 19.9526 uM
- HTR1F (5-hydroxytryptamine receptor 1F)
- EHMT2 (euchromatic histone lysine methyltransferase 2): Potency 28.1838 uM
- CYP2C19 (cytochrome P450 family 2 subfamily C member 19): Potency 12.5893 uM
- DRD1 (dopamine receptor D1): Potency 19.9526 uM
- HTR1B (5-hydroxytryptamine receptor 1B)
- MTOR (mechanistic target of rapamycin kinase): Potency 5.8479 uM; Potency 16.4816 uM
- HTR1D (5-hydroxytryptamine receptor 1D)
- THPO (thrombopoietin): Potency 10.0 uM
- HTR2C (5-hydroxytryptamine receptor 2C)
